Organism: Mus musculus
Source: Enrichr library Azimuth 2023
Set type: marker genes of a cell type
Resource: https://azimuth.hubmapconsortium.org/

Genes (9):
Adarb2, Alcam, Cacna1a, Gpc3, Limch1, Lin7a, Pcdh11x, Synpr, Vip

Gene list: Mouse Motor Cortex-cluster-Vip+ Gpc3+ GABAergic Neuron
